Organism: Homo sapiens
Source: miEAA, miRPathDB GO Biological process mature

microRNAs (79):
- hsa-let-7a-5p
- hsa-let-7b-5p
- hsa-miR-100-5p
- hsa-miR-124-3p
- hsa-miR-125a-5p
- hsa-miR-125b-5p
- hsa-miR-126-3p
- hsa-miR-130a-3p
- hsa-miR-141-3p
- hsa-miR-144-5p
- hsa-miR-145-5p
- hsa-miR-148a-3p
- hsa-miR-149-5p
- hsa-miR-152-3p
- hsa-miR-155-5p
- hsa-miR-15a-5p
- hsa-miR-15b-5p
- hsa-miR-16-1-3p
- hsa-miR-16-5p
- hsa-miR-17-5p
- hsa-miR-182-5p
- hsa-miR-185-5p
- hsa-miR-186-5p
- hsa-miR-18a-5p
- hsa-miR-191-5p
- hsa-miR-192-5p
- hsa-miR-193b-3p
- hsa-miR-195-5p
- hsa-miR-196b-5p
- hsa-miR-200a-3p
- hsa-miR-200b-3p
- hsa-miR-200c-3p
- hsa-miR-200c-5p
- hsa-miR-202-3p
- hsa-miR-203a-5p
- hsa-miR-206
- hsa-miR-20a-5p
- hsa-miR-21-5p
- hsa-miR-210-3p
- hsa-miR-212-3p
- hsa-miR-215-5p
- hsa-miR-22-3p
- hsa-miR-222-3p
- hsa-miR-223-3p
- hsa-miR-24-3p
- hsa-miR-25-3p
- hsa-miR-26a-5p
- hsa-miR-29a-3p
- hsa-miR-29b-3p
- hsa-miR-29c-3p
- hsa-miR-34a-5p
- hsa-miR-34b-5p
- hsa-miR-34c-5p
- hsa-miR-3616-3p
- hsa-miR-3617-5p
- hsa-miR-3659
- hsa-miR-376c-3p
- hsa-miR-424-5p
- hsa-miR-429
- hsa-miR-4428
- hsa-miR-449a
- hsa-miR-451a
- hsa-miR-4761-3p
- hsa-miR-492
- hsa-miR-497-5p
- hsa-miR-5003-5p
- hsa-miR-503-5p
- hsa-miR-518c-3p
- hsa-miR-5192
- hsa-miR-574-3p
- hsa-miR-615-3p
- hsa-miR-6789-5p
- hsa-miR-6838-5p
- hsa-miR-92a-1-5p
- hsa-miR-92a-3p
- hsa-miR-92b-3p
- hsa-miR-96-5p
- hsa-miR-98-5p
- hsa-miR-99a-5p

microRNA set: cell cycle phase transition
